cytidine deaminase activity
Rattus norvegicus, Gene Ontology annotations

Catalysis of the reaction: cytidine + H+ + H2O = uridine + NH4 and deoxycytidine + H+ + H2O = deoxyuridine + NH4+.

Identifier: GO:0004126
Synonyms: (deoxy)cytidine deaminase activity
Parent terms: is a hydrolase activity, acting on carbon-nitrogen (but not peptide) bonds, in cyclic amidines; is a deaminase activity
Aspect: molecular function
Evidence codes: IBA biological aspect of ancestor; IDA direct assay; IEA electronic annotation; ISO sequence orthology; NAS non-traceable author statement

Genes annotated directly (6):
- Aicda (activation-induced cytidine deaminase): enables, IBA; IEA; ISO
- Apobec1 (apolipoprotein B mRNA editing enzyme catalytic subunit 1): enables, NAS PMID:10781591; IDA PMID:15448152; IDA PMID:8511591; IBA
- Apobec2 (apolipoprotein B mRNA editing enzyme catalytic subunit 2): enables, IEA; ISO
- Apobec3 (apolipoprotein B mRNA editing enzyme catalytic subunit 3): enables, IBA; ISO
- Cda (cytidine deaminase): enables, IEA; IBA; ISO
- Cdadc1 (cytidine and dCMP deaminase domain containing 1): enables, ISO
